# MP_RETINA_HEMORRHAGE

Organism: Mus musculus
Source: MSigDB 2026.2.Mm, Mammalian Phenotype Ontology

bleeding into the retina

Members (5):
- Fzd4 (frizzled class receptor 4)
- Il18 (interleukin 18)
- Pdgfrb (platelet derived growth factor receptor, beta polypeptide)
- Tspan12 (tetraspanin 12)
- Vegfa (vascular endothelial growth factor A)

Exact source: MP:0006185
